Organism: Caenorhabditis elegans
Source: WormEnrichr library GO Biological Process AutoRIF
Set type: genes linked to the term through PubMed papers that mention both

Genes (76):
- osm-9 (Ion transport domain-containing protein)
- sao-1 (GYF domain-containing protein;Suppressor of aph-1)
- osm-12 (BBSome complex member bbs-7)
- eel-1 (HECT-type E3 ubiquitin transferase)
- let-711 (CCR4-NOT transcription complex subunit let-711)
- atgl-1 (PNPLA domain-containing protein;Patatin-like phospholipase domain-containing protein atgl-1)
- ain-1 (ALG-1 INteracting protein)
- gld-2 (Poly(A) RNA polymerase gld-2;polynucleotide adenylyltransferase)
- xrn-2 (5'-3' exoribonuclease 2 homolog)
- tph-1 (Biopterin-dependent aromatic amino acid hydroxylase family profile domain-containing protein)
- set-25 (Histone-lysine N-methyltransferase set-25)
- mafr-1 (Repressor of RNA polymerase III transcription MAF1)
- swsn-2.2 (SWI/SNF chromatin-remodeling accessory subunit 2)
- ccr-4 (poly(A)-specific ribonuclease)
- pha-4 (Defective pharyngeal development protein 4)
- idhg-1 (Isocitrate dehydrogenase)
- rpm-1 (E3 ubiquitin-protein ligase rpm-1)
- lid-1 (AB hydrolase-1 domain-containing protein;Abhydrolase domain-containing protein lid-1)
- wrn-1 (ATP-dependent helicase wrn-1)
- C25G6.3 (AMP-dependent synthetase/ligase domain-containing protein)
- ser-7 (G-protein coupled receptors family 1 profile domain-containing protein)
- lig-4 (DNA ligase IV)
- daf-2 (Insulin-like receptor subunit beta;Protein kinase domain-containing protein;receptor protein-tyrosine kinase)
- sart-3 (Spliceosome associated factor 3, U4/U6 recycling protein)
- teg-1 (GYF domain-containing protein)
- lev-11 (Levamisole resistant protein 11;Tropomyosin;Tropomyosin isoforms a/b/d/f;Tropomyosin isoforms c/e)
- csb-1 (DNA repair and recombination protein RAD54-like)
- pmp-3 (ATP-binding cassette sub-family D member 4)
- atl-1 (Serine/threonine-protein kinase ATR;non-specific serine/threonine protein kinase)
- pat-10 (EF-hand domain-containing protein)
- lin-14 (Protein lin-14)
- ntl-9 (CCR4-NOT transcription complex subunit 9)
- mab-3 (Protein male abnormal 3)
- rbd-1 (RRM domain-containing protein)
- kri-1 (FERM domain-containing protein)
- eif-3.C (Eukaryotic translation initiation factor 3 subunit C)
- rme-2 (EGF-like domain-containing protein)
- lgg-1 (Protein lgg-1)
- blmp-1 (B lymphocyte-induced maturation protein 1 homolog)
- gck-1 (Germinal center kinase 1;non-specific serine/threonine protein kinase)
- tba-1 (Tubulin alpha chain)
- msp-152 (Major sperm protein 152)
- ham-3 (SWI/SNF chromatin-remodeling accessory subunit 1)
- alg-1 (Protein argonaute-1)
- noah-2 (PAN domain protein)
- vig-1 (Hyaluronan/mRNA-binding protein domain-containing protein)
- gld-1 (Female germline-specific tumor suppressor gld-1)
- F46C5.9 (WD_REPEATS_REGION domain-containing protein)
- mel-28 (Protein mel-28)
- atx-2 (Ataxin-2 homolog;Sm domain-containing protein)
- csq-1 (Calsequestrin)
- chk-1 (Serine/threonine-protein kinase chk-1)
- arl-8 (ADP-ribosylation factor-like protein 8B)
- dre-1 (F-box domain-containing protein;F-box protein dre-1)
- nrde-3 (Nuclear RNAi defective-3 protein)
- act-2 (Actin-2)
- iscu-1 (NIF system FeS cluster assembly NifU N-terminal domain-containing protein)
- ergo-1 (Piwi domain-containing protein;Piwi-like protein ergo-1)
- prde-1 (piRNA biogenesis factor prde-1)
- dmd-3 (Doublesex- and mab-3-related transcription factor dmd-3)
- cdc-42 (Cell division control protein 42 homolog)
- paxt-1 (Partner of xrn-2 protein 1)
- goa-1 (Guanine nucleotide-binding protein G(o) subunit alpha)
- hif-1 (Hypoxia-inducible factor 1;PAS domain-containing protein)
- usip-1 (U6 snRNA-specific terminal uridylyltransferase)
- mpk-1 (Mitogen-activated protein kinase mpk-1)
- mrck-1 (Serine/threonine-protein kinase mrck-1;non-specific serine/threonine protein kinase)
- alg-3 (Argonaute (plant)-Like Gene)
- gld-4 (Poly(A) RNA polymerase gld-4)
- ama-1 (DNA-directed RNA polymerase II subunit RPB1)
- arp-6 (Actin-like protein C08B11.6)
- mab-10 (NAB transcription cofactor mab-10)
- cgh-1 (ATP-dependent RNA helicase cgh-1)
- rde-10 (RNA interference defective protein 10)
- daf-16 (Forkhead box protein O)
- eri-12 (Enhanced RNAI (RNA interference))

Set: RNA catabolic process (GO:0006401)
